Organism: Rattus norvegicus
Source: miEAA, miRWalk Organs mature

microRNAs (1):
- rno-miR-26a-5p

microRNA set: Dendrites
